GATA4 (GATA binding protein 4) (part 2 of 8)
Homo sapiens, GTRD 20.06

Method: at least one ChIP-seq meta-cluster of the factor in the promoter, -1000 to +100 bp from the transcription start site

Bound genes, continued:
ARHGEF25, ARHGEF28, ARHGEF28P1, ARHGEF3, ARHGEF33, ARHGEF37, ARHGEF38-IT1, ARHGEF6, ARHGEF7, ARHGEF9, ARID1A, ARID1B, ARID2, ARID3A, ARID3B, ARID4A, ARID4B, ARID5A, ARID5B, ARIH1, ARIH2, ARK2N, ARL1, ARL13A, ARL13B,
ARL14, ARL14EP, ARL14EPL, ARL15, ARL16, ARL2, ARL2-SNX15, ARL2BP, ARL4A, ARL4D, ARL5A, ARL5B, ARL6, ARL6IP1, ARL6IP4, ARL6IP5, ARL6IP6, ARL8A, ARL8B, ARLN, ARMC1, ARMC10, ARMC2, ARMC5, ARMC6,
ARMC7, ARMC8, ARMCX4, ARMCX5, ARMCX5-GPRASP2, ARMH1, ARMH3, ARMH4, ARMS2, ARNT, ARNT2, ARNT2-DT, ARPC1A, ARPC1B, ARPC2, ARPC3, ARPC4, ARPC4-TTLL3, ARPC5, ARPC5L, ARPP19, ARPP21, ARR3, ARRB1, ARRB2,
ARRDC1, ARRDC2, ARRDC3, ARRDC3-AS1, ARRDC4, ARSB, ARSD, ARSF, ARSG, ARSK, ART3, ART4, ART5, ARTN, ARV1, ARVCF, ARX, ASAH1, ASAP1, ASAP2, ASAP3, ASB1, ASB11, ASB13, ASB15-AS1,
ASB16, ASB16-AS1, ASB2, ASB5, ASB6, ASB8, ASB9, ASCC1, ASCC2, ASCC3, ASCL5, ASF1A, ASF1B, ASH1L, ASH2L, ASIC2, ASIC3, ASIC4, ASL, ASMER1, ASNS, ASNSD1, ASNSP3, ASPA, ASPG,
ASPH, ASPHD1, ASPM, ASPSCR1, ASRGL1, ASTE1, ASTN2, ASXL1, ASXL2, ASXL3, ATAD1, ATAD2, ATAD2B, ATAD3A, ATAD3B, ATAD5, ATAT1, ATE1, ATF1, ATF2, ATF3, ATF4, ATF5, ATF6, ATF6-DT,
ATF6B, ATF7, ATF7-NPFF, ATF7IP, ATF7IP2, ATG10, ATG101, ATG12, ATG13, ATG14, ATG16L1, ATG16L2, ATG2A, ATG2B, ATG3, ATG4A, ATG4B, ATG4C, ATG4D, ATG5, ATG7, ATG9A, ATG9B, ATIC, ATL1,
ATL2, ATL3, ATM, ATMIN, ATN1, ATOH1, ATOH8, ATOSA, ATOSB, ATOX1, ATP10B, ATP10D, ATP11A, ATP11B, ATP11C, ATP13A1, ATP13A2, ATP13A3, ATP13A4, ATP13A5, ATP1A1, ATP1A1-AS1, ATP1A4, ATP1B1, ATP1B2,
ATP1B3, ATP23, ATP2A1, ATP2A1-AS1, ATP2A2, ATP2A3, ATP2B1, ATP2B1-AS1, ATP2B4, ATP2C1, ATP2C2-AS1, ATP4A, ATP5F1A, ATP5F1B, ATP5F1D, ATP5F1E, ATP5IF1, ATP5MC1, ATP5MC2, ATP5MC3, ATP5ME, ATP5MF, ATP5MF-PTCD1, ATP5MFP7, ATP5MG,
ATP5MJ, ATP5MK, ATP5PB, ATP5PD, ATP5PF, ATP5PO, ATP6AP1, ATP6AP1-DT, ATP6AP2, ATP6V0A1, ATP6V0A2, ATP6V0B, ATP6V0C, ATP6V0CP3, ATP6V0D1, ATP6V0D1-DT, ATP6V0D2, ATP6V0E1, ATP6V0E2, ATP6V0E2-AS1, ATP6V1B2, ATP6V1C1, ATP6V1D, ATP6V1E1, ATP6V1E2,
ATP6V1F, ATP6V1G1, ATP6V1G1P4, ATP6V1G1P5, ATP6V1G2, ATP6V1G2-DDX39B, ATP6V1G3, ATP6V1H, ATP7A, ATP7B, ATP8A1, ATP8A2, ATP8B1, ATP8B1-AS1, ATP8B2, ATP8B3, ATP8B4, ATP9A, ATP9B, ATPAF1, ATPAF2, ATPSCKMT, ATR, ATRAID, ATRN,
ATRNL1, ATRX, ATXN1, ATXN10, ATXN1L, ATXN2, ATXN2L, ATXN3, ATXN7, ATXN7L1, ATXN7L3, ATXN7L3B, AUH, AUNIP, AUP1, AURKA, AURKAIP1, AURKB, AURKC, AUTS2, AVEN, AVIL, AVL9, AVP, AVPI1,
AVPR1A, AVPR1B, AVPR1B-DT, AVPR2, AXDND1, AXIN1, AXIN2, AXL, AZGP1, AZI2, AZIN1, AZIN2, B2M, B3GALNT1, B3GALNT2, B3GALT4, B3GALT5, B3GALT5-AS1, B3GALT6, B3GALT9, B3GAT1, B3GAT3, B3GLCT, B3GNT2, B3GNT3,
B3GNT5, B3GNT8, B4GALNT1, B4GALNT3, B4GALT1, B4GALT1-AS1, B4GALT2, B4GALT3, B4GALT4, B4GALT5, B4GALT6, B4GALT7, B4GAT1, B4GAT1-DT, B9D1, BAALC, BABAM1, BABAM2, BACC1, BACE1, BACE1-AS, BACE2, BACH2, BAD, BAG1,
BAG2, BAG3, BAG4, BAG5, BAG6, BAHCC1, BAHD1, BAIAP2, BAIAP2-DT, BAIAP2L1, BAIAP3, BAK1, BAMBI, BANCR, BANF1, BANF2, BANK1, BANP, BAP1, BARD1, BARHL1, BARHL2, BARX2, BASP1, BASP1-AS1,
BATF, BATF3, BAX, BAZ1A, BAZ1A-AS1, BAZ1B, BAZ2A, BAZ2B, BBC3, BBIP1, BBLN, BBOF1, BBOX1, BBOX1-AS1, BBS1, BBS10, BBS12, BBS2, BBS4, BBS5, BBS7, BBS7-DT, BBS9, BBX, BCAM,
BCAN, BCAN-AS2, BCAP29, BCAP31, BCAR3, BCAS2, BCAS3, BCAS4, BCAT1, BCAT2, BCCIP, BCDIN3D, BCDIN3D-AS1, BCKDHA, BCKDHB, BCKDK, BCL10, BCL11A, BCL11B, BCL2, BCL2L1, BCL2L11, BCL2L12, BCL2L13, BCL2L14,
BCL2L15, BCL2L2, BCL2L2-PABPN1, BCL3, BCL6, BCL7A, BCL7B, BCL7C, BCL9, BCL9L, BCLAF1, BCO1, BCO2, BCOR, BCR, BCS1L, BCYRN1, BDH1, BDKRB1, BDKRB2, BDNF, BDNF-AS, BDP1, BEAN1, BEAN1-AS1,
BECN1, BEND3, BEND5, BEND6, BEST1, BET1, BET1L, BFAR, BFSP1, BFSP2, BHLHE22, BHLHE22-AS1, BHLHE40, BHLHE40-AS1, BHLHE41, BICC1, BICD1, BICD1-AS1, BICD2, BICDL1, BICRA, BICRA-AS2, BICRAL, BIN3, BIRC2,
BIRC3, BIRC5, BIRC6, BISPR, BIVM, BKGD, BLCAP, BLID, BLM, BLMH, BLOC1S1, BLOC1S3, BLOC1S5, BLOC1S5-TXNDC5, BLOC1S6, BLTP1, BLTP2, BLTP3B, BLTP3B-DT, BLVRA, BLVRB, BLZF1, BMAL1, BMERB1, BMF,
BMI1, BMP1, BMP10, BMP4, BMP5, BMP6, BMP7, BMP8A, BMP8B, BMPER, BMPR1A, BMPR1B, BMPR2, BMS1, BMS1P4, BMS1P4-AGAP5, BMX, BNC2, BNC2-AS1, BNIP1, BNIP2, BNIP3, BNIP3L, BNIP3P25, BNIP3P37,
BNIP3P8, BNIP5, BOC, BOD1, BOD1L1, BOLA1, BOLA3, BOLA3-DT, BOLL, BOP1, BORA, BORCS5, BORCS7, BORCS8, BPGM, BPHL, BPI, BPIFA1, BPIFB2, BPIFC, BPNT1, BPNT2, BPTF, BRAF, BRAP,
BRAT1, BRCA1, BRCA2, BRCC3, BRD1, BRD10, BRD2, BRD3, BRD4, BRD7, BRD8, BRD9, BRDT, BRF1, BRF2, BRI3, BRI3BP, BRICD5, BRINP2, BRINP3, BRINP3-DT, BRIP1, BRIX1, BRK1, BRME1,
BRMS1, BRMS1L, BROX, BRPF1, BRPF3, BRSK1, BRSK2, BRWD1, BRWD3, BSCL2, BSDC1, BSG, BSN, BSN-DT, BST1, BST2, BTAF1, BTBD1, BTBD10, BTBD18, BTBD19, BTBD3, BTBD7, BTBD8, BTBD9,
BTD, BTF3, BTF3L4, BTG1, BTG2, BTG2-DT, BTG3, BTG4, BTK, BTLA, BTN2A2, BTN2A3P, BTN3A3, BTNL12P, BTNL2, BTNL8, BTRC, BUB1, BUB1B, BUB3, BUD13, BUD13-DT, BUD23, BUD31, BUD31P1,
BX284668.6, BX322234.2, BX323046.1, BX470209.2, BX539320.1, BYSL, BZW1, BZW1-AS1, BZW2, C10orf143, C10orf53, C10orf67, C10orf88, C10orf88B, C10orf95-AS1, C11orf21, C11orf24, C11orf58, C11orf65, C11orf68, C11orf71, C11orf91, C11orf98, C12orf43, C12orf57,
C12orf60, C12orf74, C12orf75, C12orf76, C14orf132, C14orf39, C14orf93, C15orf40, C15orf61, C16orf46, C16orf46-AS1, C16orf95, C16orf95-DT, C17orf100, C17orf113, C17orf58, C17orf67, C17orf75, C18orf15, C18orf32, C18orf54, C19orf12, C19orf18, C19orf25, C19orf38,
C19orf44, C19orf47, C19orf48P, C19orf53, C19orf73, C19orf81, C1D, C1DP5, C1GALT1, C1GALT1C1, C1orf105, C1orf116, C1orf122, C1orf141, C1orf159, C1orf162, C1orf167-AS1, C1orf174, C1orf185, C1orf198, C1orf21, C1orf210, C1orf216, C1orf220, C1orf226,
C1orf35, C1orf50, C1orf52, C1orf53, C1orf56, C1orf74, C1orf87, C1QBP, C1QTNF1, C1QTNF1-AS1, C1QTNF2, C1QTNF6, C1QTNF9, C1R, C1RL, C1RL-AS1, C1S, C2-AS1, C20orf141, C20orf204, C20orf96, C21orf58, C21orf91, C22orf23, C22orf31,
C22orf39, C22orf46P, C2CD2, C2CD2L, C2CD3, C2CD4A, C2CD4B, C2CD5, C2orf15, C2orf42, C2orf68, C2orf69, C2orf76, C2orf80, C2orf92, C3, C3orf18, C3orf36, C3orf38, C3orf52, C3orf62, C3orf80, C3orf86P, C4BPB, C4orf33,
C4orf36, C4orf46, C4orf51, C5, C5AR1, C5orf15, C5orf22, C5orf24, C5orf34, C5orf46, C5orf47, C5orf52, C5orf58, C5orf63, C6orf120, C6orf132, C6orf136, C6orf141, C6orf163, C6orf47, C6orf52, C6orf62, C6orf89, C7, C7orf25,
C7orf33, C7orf57, C8A, C8G, C8orf33, C8orf34, C8orf44, C8orf48, C8orf58, C8orf76, C8orf82, C9, C9orf163, C9orf40, C9orf43, C9orf47, C9orf72, C9orf78, C9orf85, CA1, CA10, CA11, CA12, CA14, CA2,
CA5B, CA5BP1, CA8, CAAP1, CAB39, CAB39L, CABCOCO1, CABIN1, CABLES1, CABYR, CACFD1, CACHD1, CACNA1A, CACNA1D, CACNA1E, CACNA1G, CACNA1G-AS1, CACNA2D1, CACNA2D4, CACNB1, CACNB2, CACNB3, CACNB4, CACNG2, CACNG6,
CACTIN, CACUL1, CACYBP, CAD, CADM1, CADM4, CADPS, CADPS2, CAGE1, CALB1, CALB2, CALCOCO1, CALCOCO2, CALCRL, CALD1, CALHM4, CALHM5, CALHM6, CALM1, CALM2, CALM3, CALR, CALR3, CALU, CAMK1G,
CAMK2D, CAMK2G, CAMK2N2, CAMK4, CAMKK1, CAMKK2, CAMKMT, CAMLG, CAMSAP1, CAMSAP2, CAMTA1, CAND1, CANT1, CANX, CAP1, CAP1P2, CAP2, CAPG, CAPN1, CAPN1-AS1, CAPN10, CAPN10-DT, CAPN12, CAPN13, CAPN14,
CAPN15, CAPN2, CAPN7, CAPN8, CAPN9-AS1, CAPNS1, CAPRIN1, CAPRIN2, CAPS2, CAPZA1, CAPZA2, CAPZB, CARD10, CARD14, CARD16, CARD6, CARD8, CARF, CARHSP1, CARHSP1-DT, CARM1, CARMIL1, CARNMT1, CARS1, CARS2,
CASC11, CASC18, CASC2, CASC23, CASC3, CASD1, CASK, CASKIN2, CASP1, CASP10, CASP14, CASP2, CASP3, CASP4, CASP4LP, CASP5, CASP6, CASP7, CASP8, CASP8AP2, CASP9, CAST, CASTOR1, CASTOR3P, CASZ1,
CAT, CATIP, CATSPER2P1, CATSPERB, CATSPERD, CATSPERE, CATSPERG, CATSPERT, CAV1, CAV2-DT, CAVIN2, CAVIN3, CBFA2T2, CBFA2T3, CBFB, CBLB, CBLC, CBLIF, CBLL1, CBLL1-AS1, CBLN3, CBR1, CBR3, CBR3-AS1, CBR4,
CBX1, CBX2, CBX3, CBX3P2, CBX4, CBX5, CBX7, CBX8, CBY1, CBY3, CC2D1A, CC2D1B, CC2D2A, CC2D2B, CCAR2, CCBE1, CCDC102B, CCDC106, CCDC107, CCDC110, CCDC112, CCDC117, CCDC12, CCDC121, CCDC122,
CCDC124, CCDC125, CCDC126, CCDC127, CCDC13, CCDC134, CCDC137, CCDC137P1, CCDC138, CCDC14, CCDC141, CCDC142, CCDC146, CCDC148, CCDC149, CCDC15, CCDC150, CCDC157, CCDC158, CCDC159, CCDC162P, CCDC163, CCDC167, CCDC169, CCDC169-SOHLH2,
CCDC170, CCDC171, CCDC174, CCDC175, CCDC179, CCDC18, CCDC181, CCDC183, CCDC186, CCDC190, CCDC191, CCDC192, CCDC194, CCDC195, CCDC196, CCDC198, CCDC22, CCDC24, CCDC25, CCDC28A, CCDC28A-AS1, CCDC28B, CCDC3, CCDC30, CCDC32,
CCDC34, CCDC38, CCDC40, CCDC42, CCDC43, CCDC47, CCDC50, CCDC51, CCDC57, CCDC59, CCDC6, CCDC60, CCDC61, CCDC62, CCDC66, CCDC68, CCDC69, CCDC7, CCDC70, CCDC71, CCDC77, CCDC78, CCDC8, CCDC80, CCDC82,
CCDC83, CCDC85B, CCDC85C, CCDC86, CCDC86P2, CCDC87, CCDC88A, CCDC88B, CCDC88C, CCDC88C-DT, CCDC89, CCDC9, CCDC90B, CCDC91, CCDC92, CCDC92B, CCDC93, CCDC97, CCDC9B, CCDST, CCHCR1, CCK, CCKBR, CCL2, CCL20,
CCL27, CCL3-AS1, CCL4L2, CCM2, CCN1, CCN2, CCN6, CCNA2, CCNB1, CCNB1IP1, CCNB2, CCNB3, CCNC, CCND1, CCND2, CCND2-AS1, CCND3, CCNDBP1, CCNE1, CCNE2, CCNF, CCNG1, CCNG2, CCNH, CCNI,
CCNJ, CCNJL, CCNK, CCNL1, CCNL2, CCNP, CCNT1, CCNT2, CCNY, CCNYL1, CCNYL2, CCP110, CCPG1, CCR3, CCR5AS, CCRL2, CCS, CCSAP, CCSER1, CCSER2, CCT2, CCT3, CCT4, CCT5, CCT6A,
CCT6B, CCT6P1, CCT6P3, CCT7, CCT7P2, CCT8, CCZ1B, CCZ1P1, CD101-AS1, CD109, CD14, CD151, CD160, CD164, CD22, CD226, CD24, CD247, CD274, CD276, CD2AP, CD2BP2, CD300E, CD300LG, CD302,
CD320, CD33, CD36, CD37, CD4, CD44, CD44-DT, CD46, CD46P1, CD47, CD52, CD55, CD59, CD5L, CD63, CD63-AS1, CD68, CD70, CD72, CD74, CD81, CD86, CD8A, CD9, CD99,
CD99L2, CD99P1, CDA, CDADC1, CDAN1, CDC123, CDC14A, CDC14B, CDC16, CDC20, CDC20B, CDC23, CDC25A, CDC25B, CDC25C, CDC26, CDC27, CDC37, CDC37L1, CDC37L1-DT, CDC40, CDC42, CDC42BPA, CDC42BPB, CDC42EP1,
CDC42EP2, CDC42EP3, CDC42EP4, CDC42P1, CDC42SE1, CDC42SE2, CDC45, CDC50A, CDC5L, CDC6, CDC7, CDC73, CDCA2, CDCA3, CDCA4, CDCA5, CDCA7, CDCA7L, CDCP1, CDH1, CDH10, CDH11, CDH12, CDH13, CDH13-AS2,
CDH17, CDH18, CDH2, CDH2-AS1, CDH20, CDH24, CDH26, CDH3, CDH5, CDH8, CDH9, CDHR3, CDHR5, CDIN1, CDIP1, CDIPT, CDIPTOSP, CDK10, CDK11A, CDK11B, CDK12, CDK13, CDK14, CDK15, CDK16,
CDK17, CDK18, CDK19, CDK2, CDK20, CDK2AP2, CDK4, CDK5, CDK5R1, CDK5R2, CDK5RAP1, CDK5RAP2, CDK5RAP3, CDK6, CDK6-AS1, CDK7, CDK9, CDKL1, CDKL2, CDKL3, CDKL4, CDKL5, CDKN1A, CDKN1B, CDKN1C,
CDKN2AIP, CDKN2B, CDKN2B-AS1, CDKN2C, CDKN2D, CDKN3, CDNF, CDON, CDPF1, CDR2, CDR2-DT, CDRT4, CDS1, CDS2, CDT1, CDV3, CDYL, CDYL-AS1, CDYL2, CEACAM1, CEACAM16, CEACAM16-AS1, CEACAM19, CEACAM21, CEACAM7,
CEACAMP10, CEBPA, CEBPA-DT, CEBPB-AS1, CEBPG, CEBPZ, CEBPZOS, CECR2, CECR3, CELA2A, CELA2B, CELF1, CELF2, CELF3, CELF6, CELSR2, CELSR3, CEMIP, CEMIP2, CEMP1, CENATAC, CENPA, CENPB, CENPBD1P, CENPC,
CENPE, CENPF, CENPH, CENPI, CENPK, CENPL, CENPM, CENPN, CENPO, CENPP, CENPQ, CENPS, CENPS-CORT, CENPT, CENPU, CENPV, CENPVL3, CENPW, CENPX, CEP104, CEP112, CEP120, CEP128, CEP131, CEP135,
CEP15, CEP152, CEP162, CEP164, CEP164P1, CEP170, CEP170B, CEP19, CEP192, CEP192P1, CEP20, CEP250, CEP290, CEP295, CEP350, CEP41, CEP43, CEP44, CEP55, CEP57, CEP57L1, CEP63, CEP68, CEP70, CEP76,
CEP78, CEP83, CEP83-DT, CEP85, CEP85L, CEP89, CEP95, CEPT1, CER1, CERKL, CERS4, CERS5, CERS6, CERT1, CES2, CES4A, CETN2, CETN3, CETN3-AS1, CFAP100, CFAP100-DT, CFAP119, CFAP126, CFAP161, CFAP184,
CFAP20, CFAP206, CFAP210, CFAP251, CFAP276, CFAP298, CFAP298-TCP10L, CFAP299, CFAP300, CFAP36, CFAP410, CFAP43, CFAP44, CFAP45, CFAP46, CFAP52, CFAP53, CFAP54, CFAP57, CFAP58, CFAP58-DT, CFAP61, CFAP65, CFAP68, CFAP69,
CFAP69P1, CFAP70, CFAP74, CFAP91, CFAP95, CFAP95-DT, CFAP96, CFAP97, CFAP97D1, CFAP99, CFB, CFDP1, CFHR5, CFL1, CFL1P1, CFL1P8, CFL2, CFLAR, CFLAR-AS1, CFTR, CGGBP1, CGN, CHAC1, CHAC2, CHAF1A,
CHAF1B, CHAMP1, CHCHD1, CHCHD10, CHCHD2, CHCHD2P1, CHCHD2P11, CHCHD3, CHCHD4P1, CHCHD5, CHCHD6, CHCHD7, CHCT1, CHD1, CHD1L, CHD2, CHD3, CHD6, CHD7, CHD8, CHD9, CHD9NB, CHDH, CHEK1, CHEK2,
CHFR, CHI3L2, CHIAP2, CHIC2, CHID1, CHILL1, CHIT1, CHKA, CHKB, CHKB-CPT1B, CHKB-DT, CHL1, CHLSN, CHM, CHMP1A, CHMP1AP1, CHMP1B, CHMP2A, CHMP2B, CHMP3, CHMP4A, CHMP4B, CHMP4C, CHMP5, CHMP6,
CHMP7, CHN1, CHN2, CHODL, CHORDC1, CHP1, CHPF, CHPF2, CHPT1, CHRAC1, CHRD, CHRM1-AS1, CHRM3-AS1, CHRM5, CHRNA1, CHRNA5, CHRNA7, CHRNA9, CHRNB4, CHROMR, CHST10, CHST11, CHST12, CHST13, CHST14,
CHST15, CHST7, CHST9, CHSY1, CHTF18, CHTF8, CHTOP, CHUK, CHURC1, CHURC1-FNTB, CIAO1, CIAO2A, CIAO2B, CIAO3, CIAPIN1, CIART, CIB1, CIB2, CIB4, CIBAR1, CIBAR1-DT, CIC, CIDEA, CIDEC, CIDECP1,
CILK1, CILP, CIMAP1B, CIMAP1C, CIMIP5, CIMIP6, CINP, CIP2A, CIPC, CIRBP, CIRSR, CISD1, CISD2, CISD3, CISH, CISTR, CIT, CITED2, CITED4, CIZ1, CKAP2, CKAP2-DT, CKAP2L, CKAP5, CKB,
CKLF, CKLF-CMTM1, CKMT2-AS1, CKS1B, CKS2, CLASP1, CLASP2, CLASRP, CLBA1, CLCA1, CLCA2, CLCC1, CLCN1, CLCN2, CLCN3, CLCN4, CLCN5, CLCN6, CLCN7, CLDN1, CLDN10, CLDN11, CLDN12, CLDN14, CLDN14-AS1,
CLDN15, CLDN16, CLDN18, CLDN19, CLDN2, CLDN20, CLDN22, CLDN23, CLDN4, CLDN5, CLDN6, CLDN7, CLDND1, CLDND1-AS1, CLDND2, CLEC12A, CLEC12B, CLEC16A, CLEC1B, CLEC2B, CLEC2D, CLEC4OP, CLEC9A, CLHC1, CLIC1,
CLIC3, CLIC4, CLIC5, CLINT1, CLIP1, CLIP3, CLIP4, CLK1, CLK2, CLK3, CLK4, CLMAT3, CLMN, CLMP, CLN3, CLN5, CLN6, CLN8, CLNK, CLNS1A, CLOCK, CLP1, CLPB, CLPS, CLPSL2,
CLPTM1, CLPTM1L, CLPX, CLRN1, CLSPN, CLSTN1, CLSTN2, CLSTN3, CLTA, CLTB, CLTC, CLTCL1, CLTRN, CLU, CLUH, CLUHP3, CLUL1, CLVS1, CLYBL, CMAHP, CMBL, CMC1, CMC1P2, CMC2, CMC4,
CMIP, CMKLR2, CMPK1, CMPK2, CMTM3, CMTM6, CMTM7, CMTM8, CMTR1, CMTR2, CMYA5, CNBD1, CNBD2, CNBP, CNDP2, CNEP1R1, CNGA1, CNGA4, CNIH1, CNIH2, CNIH3, CNIH3-AS2, CNIH4, CNKSR1, CNKSR2,
CNKSR3, CNN1, CNN2, CNN3, CNNM2, CNNM3, CNNM4, CNOT1, CNOT10, CNOT11, CNOT12, CNOT2, CNOT3, CNOT4, CNOT6, CNOT6L, CNOT7, CNOT8, CNOT9, CNP, CNPPD1, CNPY2, CNR1, CNST, CNTD1,
CNTF, CNTLN, CNTN1, CNTN4, CNTN6, CNTNAP2, CNTRL, CNTROB, COA1, COA3, COA4, COA5, COA6, COA6-AS1, COA7, COA8, COASY, COBL, COBLL1, COCH, COCH-AS1, COG1, COG2, COG3, COG4,
COG5, COG7, COG8, COIL, COL10A1, COL11A1, COL12A1, COL13A1, COL14A1, COL15A1, COL16A1, COL17A1, COL18A1-AS2, COL1A1, COL1A2, COL21A1, COL24A1, COL25A1, COL25A1-DT, COL26A1, COL27A1, COL4A1, COL4A2, COL4A3, COL4A5,
COL4A6, COL5A1, COL5A2, COL6A1, COL6A3, COL6A4P1, COL6A5, COL9A1, COLCA1, COLEC10, COLEC11, COLQ, COMMD1, COMMD10, COMMD2, COMMD3, COMMD3-BMI1, COMMD4, COMMD5, COMMD6, COMMD7, COMMD8, COMMD9, COMT, COMTD1,
COP1, COPA, COPB1, COPB2, COPB2-DT, COPE, COPG1, COPG2, COPRS, COPS2, COPS3, COPS4, COPS5, COPS6, COPS7A, COPS7B, COPS8, COPS8-DT, COPS9, COPZ1, COQ10A, COQ10B, COQ2, COQ3, COQ4,
COQ5, COQ6, COQ7, COQ7-DT, COQ8A, COQ8B, COQ9, CORO1A, CORO1B, CORO1C, CORO2A, CORO2B, CORO6, CORO7, CORO7-PAM16, COSMOC, COTL1, COX10, COX10-DT, COX11, COX14, COX15, COX16, COX17, COX18,
COX19, COX20, COX4I1, COX5A, COX5B, COX5BP2, COX6A1, COX6B1, COX6B1P7, COX6C, COX6CP7, COX7A2, COX7A2L, COX7C, COX7CP3, COX8A, COXFA4, CP, CPA1, CPA2, CPA3, CPA4, CPA5, CPA6, CPAP,
CPB1, CPB2-AS1, CPD, CPE, CPEB1, CPEB2, CPEB2-DT, CPEB4, CPED1, CPLANE1, CPLANE2, CPLX2, CPLX3, CPLX4, CPM, CPNE1, CPNE2, CPNE3, CPNE4, CPNE6, CPNE7, CPNE9, CPO, CPOX, CPPED1,
CPQ, CPS1, CPSF1, CPSF2, CPSF3, CPSF4, CPSF6, CPSF7, CPT1A, CPT1B, CPT1C, CPT2, CPTP, CPVL, CPXM1, CR1L, CR2, CRABP2, CRACD, CRACDL, CRACR2A, CRACR2B, CRADD, CRAMP1, CRAT,
CRB1, CRBN, CRCP, CREB1, CREB3, CREB3L1, CREB3L2, CREB3L2-AS1, CREB3L3, CREB3L4, CREB5, CREBBP, CREBL2, CREBRF, CREBZF, CREG1, CRELD1, CRELD2, CREM, CRHR2, CRIM1, CRIM1-DT, CRIP1, CRIPT, CRIPTO,
CRISP1, CRISPLD1, CRISPLD2, CRK, CRKL, CRLF3, CRLS1, CRMP1, CRNKL1, CROCC, CROCCP2, CROCCP3, CROT, CRPPA, CRPPA-AS1, CRTAM, CRTAP, CRTC1, CRTC2, CRTC3, CRTC3-AS1, CRX, CRY1, CRY2, CRYAB,
CRYBB2P1, CRYBG2, CRYBG3, CRYGC, CRYGEP, CRYGS, CRYL1, CRYM, CRYZ, CRYZL1, CS, CSAD, CSDE1, CSE1L, CSE1L-DT, CSF1, CSF1R, CSF2, CSF3, CSF3R, CSGALNACT1, CSGALNACT1-AS1, CSGALNACT2-DT, CSK, CSKMT,
CSMD1, CSMD2-AS1, CSMD3, CSNK1A1, CSNK1D, CSNK1E, CSNK1G1, CSNK1G3, CSNK2A1, CSNK2A2, CSNK2B, CSPG4BP, CSPG5, CSPP1, CSRNP2, CSRNP3, CSRP1, CSRP1-AS1, CSRP2, CSRP3, CST13P, CST3, CST9, CSTA, CSTB,
CSTF1, CSTF2, CSTF2T, CSTF3, CSTF3-DT, CSTPP1, CT62, CT69, CT70, CT75, CTBP1, CTBP1-DT, CTBP2, CTBS, CTC1, CTCF, CTDNEP1, CTDP1, CTDP1-DT, CTDSP1, CTDSP2, CTDSPL, CTDSPL2, CTF1, CTH,
CTHRC1, CTIF, CTLA4, CTNNA1, CTNNA1-AS1, CTNNA2, CTNNA3, CTNNAL1, CTNNB1, CTNNBIP1, CTNNBIP1-AS1, CTNNBL1, CTNND1, CTNS, CTPS1, CTR9, CTSA, CTSB, CTSC, CTSD, CTSE, CTSF, CTSH, CTSL, CTSL3P,
CTSS, CTSV, CTTN, CTTNBP2NL, CTU1, CTU2, CUBN, CUEDC1, CUEDC2, CUL1, CUL2, CUL3, CUL4A, CUL4B, CUL5, CUL7, CUL9, CUTA, CUTC, CUX1, CUX2, CWC15, CWC25, CWC27, CWF19L1,
CWF19L2, CWH43, CX3CL1, CXADR, CXCL10, CXCL12, CXCL14, CXCL16, CXCL17, CXCL2, CXCL8, CXCR6, CXorf38, CXXC1, CXXC4, CXXC5, CYB561, CYB561A3, CYB561D1, CYB561D2, CYB5A, CYB5B, CYB5D1, CYB5D2, CYB5R1,
CYB5R2, CYB5R3, CYB5R4, CYB5R5, CYBA, CYBB, CYBC1, CYBRD1, CYC1, CYCS, CYCSP52, CYCSP56, CYFIP1, CYFIP2, CYLD, CYLD-AS2, CYMP, CYP11A1, CYP19A1, CYP1A1, CYP1B1, CYP1B1-AS1, CYP1D1P, CYP20A1, CYP24A1,
CYP26A1, CYP26B1, CYP26C1, CYP27A1, CYP2AC1P, CYP2B6, CYP2B7P, CYP2C18, CYP2C8, CYP2E1, CYP2J2, CYP2R1, CYP2S1, CYP2U1, CYP3A137P, CYP3A4, CYP3A43, CYP3A5, CYP3A51P, CYP3A7, CYP3A7-CYP3A51P, CYP46A1, CYP4F2, CYP4F26P, CYP4F3,
CYP4F8, CYP4V2, CYP4X1, CYP51A1, CYP51A1-AS1, CYP7A1, CYP8B1, CYREN, CYRIB, CYSLTR2, CYSRT1, CYSTM1, CYTH1, CYTH2, CYTIP, CYTOR, CYYR1-AS1, CZIB, CZIB-DT, DAAM1, DAAM2, DAAM2-AS1, DAB1, DAB2, DAB2IP,
DACT1, DACT3, DACT3-AS1, DAD1, DAG1, DAGLA, DAGLB, DALRD3, DANCR, DAOA, DAP, DAP3, DAPK1, DAPK2, DAPK3, DAPP1, DARS1, DARS1-AS1, DARS2, DAW1, DAZAP1, DAZAP2, DBF4, DBF4B, DBI,
DBIL5P, DBN1, DBNDD1, DBNDD2, DBNL, DBP, DBR1, DBT, DCAF1, DCAF10, DCAF11, DCAF12, DCAF13, DCAF15, DCAF16, DCAF17, DCAF4, DCAF5, DCAF6, DCAF7, DCAF8, DCAF8-DT, DCAKD, DCANP1, DCBLD1,
DCBLD2, DCC, DCDC1, DCHS2, DCK, DCLK3, DCLRE1A, DCLRE1B, DCLRE1C, DCN, DCP1A, DCP1B, DCP2, DCPH1, DCPS, DCSTAMP, DCTD, DCTN1, DCTN2, DCTN3, DCTN4, DCTN5, DCTN6, DCTN6-DT, DCTPP1,
DCUN1D2, DCUN1D3, DCUN1D4, DCUN1D5, DCXR, DCXR-DT, DDA1, DDAH1, DDAH2, DDB1, DDB2, DDHD1, DDHD1-DT, DDHD2, DDI2, DDIAS, DDIT3, DDIT4, DDIT4-AS1, DDIT4L-AS1, DDOST, DDR1, DDR2, DDRGK1, DDX1,
DDX10, DDX11, DDX11-AS1, DDX17, DDX18, DDX18P2, DDX19A, DDX19A-DT, DDX19B, DDX20, DDX23, DDX24, DDX25, DDX27, DDX31, DDX39A, DDX39B, DDX39B-AS1, DDX3X, DDX3Y, DDX41, DDX42, DDX43P2, DDX46, DDX47,
DDX49, DDX5, DDX50, DDX51, DDX52, DDX55, DDX56, DDX59, DDX59-AS1, DDX6, DDX60, DDX60L, DEAF1, DECR1, DECR2, DEDD, DEDD2, DEF6, DEF8, DEFB1, DEFB121, DEFB132, DEGS1, DEGS2, DEK,
DELE1, DELEC1, DEMA1, DENND10, DENND1A, DENND1B, DENND2B, DENND2C, DENND2D, DENND3, DENND4A, DENND4B, DENND4C, DENND5A, DENND5B, DENND6A, DENND6A-DT, DENND6B, DENR, DEPDC1, DEPDC1-AS2, DEPDC1B, DEPDC5, DEPDC7, DEPP1,
DEPTOR, DERA, DERL1, DERL2, DERL3, DESI1, DESI2, DET1, DEUP1, DFFA, DFFB, DGAT1, DGAT2, DGAT2-DT, DGCR6L, DGCR8, DGKA, DGKB, DGKD, DGKE, DGKG, DGKH, DGKI, DGKZ, DGLUCY,
DGUOK, DGUOK-AS1, DHCR24, DHCR7, DHCR7-DT, DHDDS, DHDH, DHFR, DHFR2, DHH, DHH-AS1, DHODH, DHPS, DHRS1, DHRS11, DHRS12, DHRS13, DHRS2, DHRS4-AS1, DHRS4L1, DHRS4L2, DHRS7B, DHRS9, DHTKD1, DHX15,
DHX16, DHX29, DHX30, DHX32, DHX33, DHX34, DHX35, DHX36, DHX38, DHX40, DHX8, DHX9, DIABLO, DIAPH1, DIAPH1-AS1, DIAPH3, DIAPH3-AS1, DICER1, DICER1-AS1, DIDO1, DIMT1, DIMT1P1, DIO1, DIO2, DIP2A,
DIP2B, DIPK1A, DIPK2A, DIPK2B, DIRC3, DIS3, DIS3L, DIS3L-AS1, DIS3L2, DISC1, DISC1-IT1, DISP1, DISP2, DIXDC1, DKC1, DKK1, DKK2, DKK3, DKK4, DKKL1, DLAT, DLC1, DLD, DLEU2, DLG1,
DLG2, DLG3, DLG4, DLG5, DLGAP1-AS6, DLGAP4, DLGAP4-AS1, DLGAP5, DLL1, DLL3, DLL4, DLST, DLX1, DLX2, DLX2-DT, DLX4, DLX6, DMAC1, DMAC2, DMAC2L, DMAP1, DMBX1, DMC1, DMD, DMGDH,
DMKN, DMPK, DMRT2, DMRTC2, DMTF1, DMTN, DMXL1, DMXL2, DNA2, DNAAF10, DNAAF11, DNAAF19, DNAAF3, DNAAF3-AS1, DNAAF4, DNAAF4-CCPG1, DNAAF5, DNAAF8, DNAAF9, DNAH10, DNAH11, DNAH12, DNAH14, DNAH2, DNAH3,
DNAH5, DNAH6, DNAH7, DNAH8, DNAH9, DNAI1, DNAI3, DNAI4, DNAI7, DNAJA1, DNAJA2, DNAJA2-DT, DNAJA3, DNAJB1, DNAJB11, DNAJB12, DNAJB13, DNAJB14, DNAJB2, DNAJB4, DNAJB5, DNAJB5-DT, DNAJB5P1, DNAJB6, DNAJB7,
DNAJB9, DNAJC1, DNAJC10, DNAJC11, DNAJC12, DNAJC13, DNAJC14, DNAJC16, DNAJC17, DNAJC18, DNAJC19, DNAJC2, DNAJC21, DNAJC22, DNAJC24, DNAJC25, DNAJC25-GNG10, DNAJC27, DNAJC27-AS1, DNAJC28, DNAJC3, DNAJC3-DT, DNAJC30, DNAJC4, DNAJC5,
DNAJC5B, DNAJC6, DNAJC7, DNAJC8, DNAJC9, DNAJC9-AS1, DNAL1, DNAL4, DNALI1, DNASE1, DNASE1L1, DNASE2B, DNER, DNLZ, DNM1, DNM1L, DNM2, DNM3, DNMBP, DNMT1, DNMT3A, DNMT3B, DNPEP, DNPEP-AS1, DNPH1,
DNTTIP1, DNTTIP2, DOC2A, DOCK10, DOCK11, DOCK2, DOCK4, DOCK5, DOCK6, DOCK7, DOCK7-DT, DOCK9, DOHH, DOK1, DOK4, DOK5, DOK6, DOLK, DOLPP1, DONSON, DOP1A, DOP1B, DORIP1, DOT1L, DPAGT1,
DPCD, DPEP1, DPEP2NB, DPF3, DPH1, DPH2, DPH3, DPH5, DPH5-DT, DPH6, DPH6-DT, DPH7, DPM1, DPM2, DPM3, DPP10, DPP3, DPP4, DPP7, DPP8, DPP9, DPPA2, DPPA2P1, DPPA3, DPPA4P2,
DPY19L1, DPY19L2, DPY19L2P1, DPY19L2P4, DPY19L3, DPY19L3-DT, DPY19L4, DPY30, DPYD, DPYD-AS1, DPYD-AS2, DPYS, DPYSL2, DPYSL3, DQX1, DR1, DRAM1, DRAM1-AS1, DRAM2, DRAP1, DRC10, DRC12, DRC2, DRC3, DRC4,
DRC5, DRC8, DRC9, DRD2, DRD3, DRG1, DRG1P2, DRG2, DROSHA, DSC2, DSCC1, DSCR9, DSE, DSEL-AS1, DSG1-AS1, DSG2, DSN1, DSP, DSP-AS1, DST, DSTN, DSTYK, DTD1, DTD2, DTHD1,
DTL, DTNA, DTNA-AS1, DTNB, DTWD1, DTWD2, DTX3L, DTX4, DTYMK, DUBR, DUOX1, DUS1L, DUS2, DUS3L, DUS4L, DUSP1, DUSP10, DUSP11, DUSP12, DUSP14, DUSP16, DUSP18, DUSP19, DUSP2, DUSP21,
DUSP22, DUSP23, DUSP28, DUSP29, DUSP3, DUSP4, DUSP5, DUSP6, DUSP7, DUSP9, DUT, DUTP3, DUTP6, DUX4L18, DVL2, DXO, DYDC1, DYDC2, DYM, DYNC1H1, DYNC1I2, DYNC1LI1, DYNC1LI2, DYNC1LI2-DT, DYNC2H1,
DYNC2I1, DYNC2I2, DYNC2LI1, DYNLL1, DYNLL2-DT, DYNLRB1, DYNLRB2, DYNLT1, DYNLT2, DYNLT2B, DYNLT4, DYRK1A, DYRK1B, DYRK2, DYRK3, DYRK4, DYTN, DZANK1, DZIP1, DZIP1L, DZIP3, E2F1, E2F2, E2F3, E2F4,
E2F6, E2F7, E2F8, E4F1, EAF1, EAF2, EAPP, EARS2, EBAG9, EBF2, EBF4, EBLN3P, EBNA1BP2, EBP, EBPL, ECD, ECE1, ECE2, ECEL1, ECH1, ECHDC1, ECHDC2, ECHDC3, ECI1, ECI2,
ECI2-DT, ECM2, ECPAS, ECSIT, ECT2, ECT2L, EDA, EDC3, EDC4, EDEM1, EDEM2, EDEM3, EDF1, EDN1, EDN2, EDN3, EDNRA, EDNRB, EDRF1, EDRF1-AS1, EDRF1-DT, EEA1, EED, EEF1A1, EEF1A1P23,
EEF1A1P25, EEF1A1P35, EEF1A1P4, EEF1A1P47, EEF1A2, EEF1AKMT1, EEF1AKMT2, EEF1AKMT3, EEF1B2, EEF1D, EEF1E1, EEF1G, EEF2, EEF2K, EEF2KMT, EEFSEC, EEIG1, EEIG2, EEPD1, EFCAB11, EFCAB12, EFCAB13, EFCAB14, EFCAB14-AS1, EFCAB3,
EFCAB6, EFCAB6-DT, EFCAB7, EFEMP1, EFEMP2, EFHB, EFHC1, EFHD1, EFL1, EFNA1, EFNA3, EFNA5, EFNB1, EFNB2, EFR3A, EFR3B, EFTUD2, EGF, EGFL7, EGFR, EGILA, EGLN1, EGLN2, EGLN3, EGOT,
EGR1, EGR2, EGR3, EHBP1, EHBP1-AS1, EHBP1L1, EHD1, EHD2, EHD3, EHD4, EHD4-AS1, EHF, EHHADH, EHMT1, EI24, EID2B, EID3, EIF1, EIF1AD, EIF1AY, EIF1B, EIF2A, EIF2AK1, EIF2AK3, EIF2AK3-DT,
EIF2AK4, EIF2AP4, EIF2B1, EIF2B2, EIF2B3, EIF2B4, EIF2B5, EIF2D, EIF2S1, EIF2S2, EIF2S3, EIF3A, EIF3B, EIF3D, EIF3E, EIF3EP2, EIF3F, EIF3G, EIF3H, EIF3I, EIF3J, EIF3J-DT, EIF3K, EIF3L, EIF3M,
EIF4A1, EIF4A2, EIF4A2P5, EIF4A3, EIF4E, EIF4E2, EIF4E3, EIF4EBP2, EIF4EBP3, EIF4ENIF1, EIF4G1, EIF4G2, EIF4G3, EIF4H, EIF5, EIF5A, EIF5A2, EIF5B, EIPR1, ELAC1, ELAC2, ELAPOR1, ELAVL1, ELAVL2, ELAVL3,
ELAVL4, ELAVL4-AS1, ELF1, ELF2, ELF3, ELFN1-AS1, ELK1, ELK3, ELK4, ELL, ELL2, ELL3, ELMO2, ELMO2P1, ELMO3, ELMOD2, ELMOD3, ELN, ELOA, ELOA-AS1, ELOB, ELOC, ELOF1, ELOVL1, ELOVL2,
ELOVL2-AS1, ELOVL3, ELOVL4, ELOVL5, ELOVL6, ELOVL7, ELP1, ELP2, ELP3, ELP4, ELP5, ELP6, ELSPBP1, EMB, EMBP1, EMC1, EMC1-AS1, EMC10, EMC2, EMC3, EMC4, EMC6, EMC7, EMC8, EMC9,
EMCN, EMD, EME1, EME2, EMG1, EMG1-1, EMILIN2, EML1, EML2, EML2-AS1, EML4, EML4-AS1, EML6, EMP1, EMP3, EMSY, EMSY-DT, EN1, EN2, EN2-DT, ENAH, ENAM, ENC1, ENDOG, ENDOV,
ENGASE, ENHO, ENKUR, ENO1, ENO1-AS1, ENO2, ENO3, ENOPH1, ENOSF1, ENOX2, ENPEP, ENPP1, ENPP3, ENPP4, ENPP5, ENPP7P8, ENSA, ENSG00000004866, ENSG00000063587, ENSG00000064489, ENSG00000100101, ENSG00000105793, ENSG00000106540, ENSG00000108442, ENSG00000108516,
ENSG00000111780, ENSG00000111850, ENSG00000115239, ENSG00000116957, ENSG00000118903, ENSG00000119812, ENSG00000120341, ENSG00000120709, ENSG00000122043, ENSG00000124224, ENSG00000124593, ENSG00000125695, ENSG00000126861, ENSG00000130703, ENSG00000133961, ENSG00000137843, ENSG00000139323, ENSG00000140650, ENSG00000141858, ENSG00000141979, ENSG00000142539, ENSG00000144455, ENSG00000144785, ENSG00000145075, ENSG00000145391,
ENSG00000145979, ENSG00000146147, ENSG00000146521, ENSG00000149443, ENSG00000150526, ENSG00000151067, ENSG00000151327, ENSG00000151611, ENSG00000152926, ENSG00000156273, ENSG00000158169, ENSG00000158747, ENSG00000159216, ENSG00000159239, ENSG00000159247, ENSG00000162840, ENSG00000163156, ENSG00000163602, ENSG00000164053, ENSG00000164393, ENSG00000166104, ENSG00000166272, ENSG00000166848, ENSG00000167774, ENSG00000167807
